Set: HPAFII
Species: Homo sapiens
Database: Harmonizome dataset CCLE Cell Line Gene CNV Profiles
Set type: cell line
Association: gene-cell line associations by copy number variation of gene across cell lines
Measurement: copy number variation by microarray

High copy number (894):
MYO1H TRIM36 FRYL MIR1233-2 MIR1233-1 SRRM2-AS1 ELOB SRRM2 GOLGA8A PRSS22 ZG16B PRSS33 PRSS30P PRSS41 PRSS21 PIWIL1 NDUFA12 ITPR2 MIR4303 MIR1251 MIR135A2 NEDD1 SLC22A5 E2F7 FZD10
FZD10-AS1 LOC100190940 CLLU1-AS1 CLLU1 BTG1 PLEKHG7 BMAL2 SFSWAP KRT19P2 MIR492 APOD LINC00298 SSPN BHLHE41 LOC643770 SLC9A7P1 LINC01257 BRAP PHETA1 CARINH CSRP2 ZDHHC17 FGD6 SH2B3 VEZT
MIR3685 MIR331 DRAM1 MORN3 ORAI1 CCDC59 MIR4497 TRPV4 TCHP GLTP GIT2 ANKRD13A C12orf76 RAN STX2 LINC01619 C12orf71 MED21 TM7SF3 FGFR1OP2 INTS13 MMP17 STK38L WASHC3 PMCH
IGF1 NUP37 PARPBP KCNT2 C12orf42 STAB2 NR2C1 RIMBP2 USP44 FAM186B KCNH3 PRPF40B MCRS1 LOC100335030 METAP2 BCDIN3D BCDIN3D-AS1 SLC25A3 NCKAP5L SNORA53 EEA1 MOXD1 ADGRD1 PUS1 LRCOL1
P2RX2 NOC4L DDX51 DCN RPL6 AMDHD1 HVCN1 PPP1CC CCDC63 PGAM5 OAS1 OAS3 OAS2 RPH3A PXMP2 POLE MIR5700 CEP83-DT ATXN2 SOCS2-AS1 SOCS2 LINC01089 SETD1B HPD RHOF
TMEM120B BBS10 RMST OSBPL8 SLC15A4 GLT1D1 MUC4 SNRPF METTL25 NTS RNF34 LINC00485 ASCL1 FAM222A FAM222A-AS1 IFT81 UBE2N ANKLE2 MRPL42 MIR3612 LOC440117 VHRT MYL2 NAV3 SLC41A2
ALDH1L2 CKAP4 TCP11L2 NUAK1 FAIM2 LOC283332 LINC00943 LINC00944 TUBA1B TMBIM6 TUBA1A TUBA1C C1QL4 TROAP DNAJC22 SPATS2 TMPO-AS1 TMPO IKBIP APAF1 CEP83 MAPKAPK5-AS1 ADAM1A ALDH2 MMAB
MVK ERP29 TMEM116 PLXNC1 ANAPC5 PAH ATP2B1-AS1 LOC100130238 SNORA49 EP400P1 ULK1 EP400 GALNT9 SCN8A FIGNL2 ELK3 LHX5 SDSL PLBD2 SDS ANKRD33 ACVRL1 LUM KERA TAMALIN
ACVR1B ATG101 NR4A1 CDK17 HAL LTA4H ANAPC7 TCTN1 CUX2 STAM NTN4 TBX5 TBX5-AS1 MIR1252 MIR617 KRT80 TMCC3 PSMD9 MUCL1 OR6C3 OR6C75 CRADD BCL7A CFAP251 LOC100128554
PAWR LARP4 KITLG RLIG1 CEP290 TMTC3 ZC3H11D SPIC UTP20 LINC02874 ARL1 RASSF9 MYBPC1 SYCP3 CHPT1 ALX1 GNPTAB SLC17A8 GAS2L3 ANO4 CAMKK2 POLR3B SLC5A8 KDM2B NR1H4
CFAP73 SLC8B1 DDX54 RITA1 DRC10 TPCN1 DHH LMBR1L LINC01465 MIRLET7I MON2 CHFR GOLGA3 AVPR1A P2RX4 NT5DC3 ACACB FOXN4 TMEM263 MTERF2 GPD1 CERS5 COX14 SMARCD1 ASIC1
MIR3922 WASHC4 CACNB3 KMT2D RHEBL1 AQP6 RACGAP1 AQP5 AQP2 NAA25 PRPH SART3 FICD ISCU CMKLR1 WSCD2 KCTD10 UBE3B TRAFD1 POC1B-GALNT4 GALNT4 ATP2B1 LIN7A MIR618 CCDC92
DTX1 RBM19 MLXIP TMEM233 LINC00939 ATP2A2 VPS29 GPN3 FAM216A PPTC7 ARPC3 RAD9B LRRIQ1 TSPAN19 TBX3 GLYCAM1 DCD LACRT FAM186A MIR1293 LIMA1 OR6C1 MYF5 MYF6 OR6C65
OR6C76 OR6C2 LINC00592 OR6C68 OR6C70 LINC02393 DIP2B ATF1 TMPRSS12 PHLDA1 PTPRQ ACTR6 GOLGA2P5 MIR1827 PWP1 ASCL4 PRDM4 DEPDC4 SCYL2 DAO USP30-AS1 SVOP USP30 UNG ALKBH2
SSH1 RASAL1 LOC100505978 UQCC6 TDG HSP90B1 MIR3652 P2RX7 CYTOR ATP6V0A2 TTC41P PEBP1 VSIG10 CDK2AP1 SBNO1 MIR4472-2 LINC00615 CCER1 RFC5 WSB2 SLC11A2 LETMD1 HIGD1C HECTD4 CRY1
CORO1C ARF3 DDN DDX23 WNT1 WNT10B PRKAG1 RND1 DRC2 FKBP11 ADCY6 MIR4701 SPMIP11 ZNF10 FMNL3 TMEM119 SELPLG OR2AP1 TMT1B OR10P1 PPP1R12A MAPKAPK5 ACAD10 GLIPR1L2 GLIPR1L1
FBRSL1 DNAH10 SLC6A15 KRT73 DIABLO B3GNT4 LRRC43 IL31 VPS33A PRKAB1 HSPB8 LINC00934 SUDS3 KRT86 KRT81 RIC8B LOC100287944 RFX4 AACS PDE1B PPP1R1A C12orf75 TESPA1 NEUROD4 OR9K2
OR6C74 OR6C6 KRT7 OR6C4 OR10A7 NAP1L1 MIR620 LOC728084 OTOGL SYT1 MKRN9P KRT2 LOC728739 ZNF268 RXYLT1 TMT1A HCAR1 HCAR3 HCAR2 DENR ZNF605 HCFC2 NFYB KICS2 RSRC2
MIR4498 RAB35 KNTC1 PPM1H HNF1A HNF1A-AS1 OASL C12orf43 NOS1 CALCOCO1 ATP5MC2 LOC100507091 MTRFR MPHOSPH9 GALNT6 CELA1 MAP1LC3B2 LINC00173 DAZAP2 SMAGP POU6F1 BIN2 EPYC TFCP2 CSRNP2
DNAJC14 TMEM198B MMP19 ORMDL2 GDF11 SARNP RDH5 CD63 LOC643339 CAPS2 KSR2 GTSF1 ZNF140 PPFIA2 SLC4A8 MIR4699 ACSS3 MIR1178 CIT DDX55 KRT72 ZNF664 KRT74 KRT71 KRT82
BICDL1 APPL2 KRT75 PTPN11 NCKAP1L LINC02381 HNRNPA1 NFE2 CBX5 MIR3198-2 SMUG1 EID3 ESPL1 SLC61A1 LINC00507 MYG1 PFDN5 MED13L KRT79 KRT78 KRT1 KRT3 KRT4 KRT77 KRT76
ACADS ABCB9 MIR4304 OGFOD2 ARL6IP4 VPS37B HIP1R GLT8D2 CCDC62 ZNF26 MIR196A2 HOXC8 HOXC6 HOXC9 HOXC13-AS LOC100240734 HOXC12 HOTAIR LOC100240735 HOXC11 HOXC13 HOXC10 RILPL2 KMT5A ATF7
LOC100652999 PITPNM2 SPRING1 RNFT2 HRK ZNF740 NOPCHAP1 KRT18 KRT8 SNORA2B KANSL2 SNORA2C MIR1291 SNORA2A CCNT1 KCNC2 TNS2 FBXO21 TESC ATXN7L3B TMEM132B SRRM4 SNRNP35 RILPL1 MIR3908
TMED2 RASSF8-AS1 IGFBP6 RASSF8 CCDC38 SNORA14B KRT6B KRT5 KRT6A MIR148B GPR84 KRT84 TOMM20 DHX37 RFLNA SLC39A5 CLIP1-AS1 RARG DUSP6 AAAS NPFF SP7 FLJ12825 HOXC4 HOXC5
MIR615 POC1B ABTB3 SPPL3 KRR1 GLIPR1 CSAD ZCCHC8 MIR4700 UNC119B MLEC POP5 CABP1 RPLP0 GCN1 OGG1 CAMK1 BRPF1 TADA3 ARPC4 OR8S1 LALBA ITGB7 LOC283335 PA2G4
RPS26 RPL41 ZC3H10 CDK2 RAB5B PMEL IKZF4 SUOX DGKA PYM1 MTMR14 ANP32D LYLDT1 BLOC1S1-RDH5 BLOC1S1 ITGA7 GARIN6 SPRY4 CLIP1 SOAT2 USP15 KRT83 KRT6C LOC100507377 COPZ1
ZNF385A MIR5188 UBC SCARB1 BRI3BP ESYT1 MYL6B MYL6 SMARCC2 CNPY2 PXN-AS1 PXN CIDEC JAGN1 IL17RE IL17RC RPUSD3 TTLL3 ARPC4-TTLL3 C12orf56 CPNE9 NUDT4 ZNF84 EIF2B1 EIF4B
ITGA5 MIR4302 TAOK3 COX6A1 BHLHA15 NABP2 LMTK2 TRIAP1 IL23A STAT2 APOF PAN2 ZNF664-RFLNA TARBP2 PRR13 AMHR2 MAP3K12 PCBP2 SIRT4 PLA2G1B MSI1 SP1 MIP TIMELESS SPRYD4
SRGAP1 XPOT HELB IRAK3 RNF10 RBMS2 CS COQ10A ZNF641 GLS2 MGAT4C H1-7 LINC01193 ANKRD52 CCDC60 BRI3 TECPR1 RNF41 NRAV GATC SRSF9 COQ5 DYNLL1 ATP5F1B SNORD59A
SNORD59B BAZ2A LINC02389 PPARGC1B RDH16 SDR9C7 THAP2 ZFC3H1 FAABTP TRHDE-AS1 MCM4 SLC25A37 CCDC184 OR10AD1 TAFA2 TBC1D15 MRS2P2 RAB21 TPH2 CHST11 NCOR2 PTGES3 NACA HSD17B6 LLPH
TMBIM4 TBK1 LEMD3 MIR548C MIR548Z SPRYD3 SLC16A7 STAT6 TMEM132C KRT85 DYRK2 PFKM ASB8 TBC1D30 PRKDC LRIG3 BAIAP2L1 TXNRD1 PRIM1 SHMT2 COXFA4L2 PDE6A ACKR5 ZBTB39 TAC3
MYO1A NAB2 R3HDM2 STAC3 PCED1B PCED1B-AS1 LGR5 IFNG GNS IL22 TMTC2 NF1P2 DLX5 DLX6-AS1 DLX6 MUC20 SDHAF3 SEM1 MSRB3 MIR1228 NXPH4 GTF2H3 MIR4698 DPY19L2 NEMP1
LRP1 GXYLT1 IL26 RASSF3 CAND1 SAXO6 DPH6 SLC38A4 RPSAP52 LOC100506136 WIF1 KIF21A BLTP3B SRD5A2 TRHDE LINC00938 SENP1 TMEM106C ZCRB1 MACROD2 DBX2 RACGAP1P1 REDIC1 ABCD2 PLEKHA8P1
AMIGO2 HMGA2 PDZRN4 LINC02909 PPHLN1 PRICKLE1 SNORA70G RAP1B COL2A1 GRIP1 MIR591 YAF2 TSPAN8 SLC38A1 LRRK2 ENDOU RPAP3 SLC48A1 SLC38A2 SCAF11 RAPGEF3 NELL2 HDAC7 LOC100507250 ARID2
VDR ANO6 LRRC37A TWF1 ARHGAP9 IRAK4 PUS7L BCAT1 SLC25A13 MIR1279 CPSF6 LYZ YEATS4 INHBC MARS1 DDIT3 NUP107 ADAMTS20 PTPRB TMEM117 ARL17B KCNMB4 PTPRR INHBE GLI1
FAM117B MBD6 DNAI7 ETFRF1 ATP23 ALG10B IRAG2 KRAS DHRS4L2 DCTN2 LOC100506844 SLC35E3 CNOT2 BEST3 LRRC10 MIR3913-1 MIR3913-2 CCT2 FRS2

Low copy number (376):
ZNF569, ZNF570, ZNF793, RUNX3, CLIC4, MIR2681, MIR4306, KDF1, NUDC, SFN, PCCA-AS1, PDIK1L, FAM110D, ZNF593, MTFR1L, SELENON, LOC646471, MIR3917, AUNIP, PAQR7, CD52, TRIM63, SLC30A2, STMN1, LDLRAP1,
CATSPER4, CNKSR1, SH3BGRL3, CEP85, EXTL1, UBXN11, PAFAH2, CRYBG2, HMGN2, RPS6KA1, MIR1976, MIR548AS, METTL21C, BIVM-ERCC5, ERCC5, TEX30, TP53TG3D, STAC, GPATCH3, GPN2, SYF2, RSRP1, MACO1, NTRK3, MIR4705,
POPDC2, OXGR1, LINC00359, DCT, ZDHHC18, NR0B2, PIGV, TMTC4, ZIC2, ZIC5, MAN1C1, ZNF683, DHDDS, LIN28A, SOX21, GPR180, LINC00460, LRTM3, METTL21EP, BIVM, POGLUT2, TPP2, SLC10A2, FKSG29, MIR623,
EFNB2, LRRN3, LIG4, MYO16-AS1, CACNA1C, NAALADL2-AS3, HNRNPA1P33, FGF14-AS2, RAP2A, MIR17HG, MIR17, MIR20A, MIR19A, MIR92A1, MIR18A, MIR19B1, MBNL2, GPC6-AS2, UBAC2-AS1, GPR183, GPR18, DNAJC3, IPO5, IRS2, TGDS,
TM9SF2, FARP1, ARGLU1-DT, ARGLU1, NDFIP2-AS1, RBM26, RBM26-AS1, ABHD13, ABTB2, GPC5-AS1, FGF14-IT1, LINC00379, LINC00410, POU4F1, MIR622, FRMPD2, WWOX, SOX1, STPG2, ARID1A, NAXD, ING1, ANKRD10, PRECSIT, TEX29,
SLC15A1, UGGT2, LINC00443, FSHR, NDFIP2, UBAC2, TARBP1, TNFSF13B, HMGCS2, MYCBP2-AS1, MIR3665, LINC00433, SLITRK5, MIR4500, LINC00331, OBI1, LINC00343, LINC00353, SLITRK1, ACOD1, FBXL3, BTF3P11, SLITRK6, TUBGCP3, RHD,
CLN5, DZIP1, LOC286114, SYT15, GPRIN2, MCF2L-AS1, CARS2, COL4A2-AS1, DIAPH3-AS2, RNF113B, TMEM50A, LINC00351, PCCA, SPRY2, CCSER1, SLAIN1, MIR4500HG, PCDH17, CCDC25, CUBN, LINC00559, PCDH20, MIR3169, KCTD12, SPACA7,
ATP11AUN, BORA, DIS3, TNFRSF10A, R3HCC1, TNFRSF10A-DT, F10, F7, GGACT, UCHL3, LMO7DN, XPO7, NPM2, FGF17, DOK2, SFTPC, REEP4, MIR320A, LGI3, POLR3D, PHYHIP, BIN3-IT1, SORBS3, C8orf58, PDLIM2,
PIWIL2, GFRA2, MIR3170, LOC286059, LINC00446, PCDH9-AS3, PLA2G4E, RNU6-69P, OR5E1P, LOC283299, HS6ST3, PROZ, LAMP1, CUL4A, ADPRHL1, LINC00347, LINC00381, COMMD6, MZT1, CTAGE11P, LOC100507156, PIBF1, KLF5, CHMP7, TNFRSF10D,
DIAPH3-AS1, HR, NUDT18, DMTN, TNFRSF10B, RHOBTB2, LOC254896, ARHGEF7, STK24, IMMP2L, LOC441204, SWINGN, GAS6-DT, SCEL, LINC00552, CDC16, UPF3A, SLC1A7, ITGBL1, ERCC2, DCUN1D2, GRTP1, PCID2, OR51A7, MYCBP2,
RNF122, DUSP26, LINC00348, EGR3, BMP1, FHIP2B, DEFB108B, LINC00550, GRK1, ATP4B, PCDH9-AS2, GAS6-AS1, GAS6, AKNAD1, TBC1D4, DOCK4, DOCK9, COL6A5, MIR3680-1, MIR3680-2, ATXN8OS, TTI2, MAK16, RASA3, PPP3CC,
RHCE, TNFRSF19, EDNRB, CHAMP1, TMEM255B, DACH1, SMARCA4, TDRD3, SLC39A14, CADPS, SLC9D1, FAM138A, SLC14A2, RNU6-64P, MIR1297, NAT2, CNOT7, FGF20, ZDHHC2, RAB20, CADM2-AS2, NPY4R, PRR16, SCAPER, SUCLG2,
LZTS1, ATP6V1B2, INTS10, LPL, LZTS1-AS1, LOC100128993, SH2D4A, MIR5007, NAT1, VPS37A, PCM1, PEBP4, POFUT3, LOXL2, BIN3, PIP5K1B, TSPAN18, SLC18A1, PDGFRL, ASAH1, CCAR2, RNU6-53P, LMO7, LINC00842, NALCN-AS1,
MYO16, TNFRSF10C, ATP11A, ATXN1, DAOA, LINC00558, TRIML2, KLHL1, PRR20A, PRR20C, PRR20E, PRR20B, PRR20D, DAOA-AS1, JAZF1, PRDM16, FGF14, DIAPH3, TRIML1, CLDN10-AS1, NALCN, LINC00333, MSR1, RIMS2, CLDN10,
COL4A1, CLYBL, FARS2, MTUS1, DNAJC24, TRAPPC9, SLC7A2, PSG9, GRM5, GSTT1, LOC391322, CREB5, DPH6-DT, CDC42BPA, POM121L8P, BAGE, MXI1, RNU6-71P, AJAP1, GPIHBP1, CSGALNACT1, ABCC4, KLF12, MTMR7, TFDP1,
CABIN1
